Organism: Pseudomonas syringae pv. tomato DC3000
Source: iModulonDB, dataset modulome
Method: independent component analysis of an RNA expression compendium
Expression variance explained: 1.27%

Member genes:
- PSPTO_0117: methyl-accepting chemotaxis protein [Signal transduction mechanisms]
- cyaA (PSPTO_0230): class I adenylate cyclase [Nucleotide transport and metabolism]
- PSPTO_0242: hypothetical protein
- PSPTO_0243: hypothetical protein
- PSPTO_0505: GGDEF domain-containing protein [Signal transduction mechanisms]
- PSPTO_0558: alpha/beta hydrolase family protein [Function unknown]
- PSPTO_0563: polyamine ABC transporter substrate-binding protein [Amino acid transport and metabolism]
- PSPTO_RS02995: hypothetical protein
- crp (PSPTO_0596): cAMP-activated global transcriptional regulator CRP [Transcription]
- PSPTO_RS05295: methyl-accepting chemotaxis protein [Cell motility]
- PSPTO_1008: PAS domain-containing methyl-accepting chemotaxis protein [Cell motility]
- PSPTO_1039: response regulator [Signal transduction mechanisms]
- PSPTO_1040: PAS domain-containing protein [Signal transduction mechanisms]
- PSPTO_1059: methyl-accepting chemotaxis protein [Signal transduction mechanisms]
- PSPTO_1221: LysE family translocator [Amino acid transport and metabolism]
- PSPTO_RS06450: hypothetical protein
- PSPTO_RS06455: SDR family oxidoreductase [Lipid transport and metabolism]
- PSPTO_1222: hypothetical protein [Defense mechanisms]
- PSPTO_1278: EAL domain-containing protein [Signal transduction mechanisms]
- PSPTO_RS06750: response regulator [Signal transduction mechanisms]
- PSPTO_1279: PAS domain-containing sensor histidine kinase [Signal transduction mechanisms]
- PSPTO_1310: IS5-like element ISPssy family transposase [Replication, recombination and repair]
- PSPTO_1322: GNAT family N-acetyltransferase [Transcription]
- PSPTO_1323: chemotaxis protein CheV [Signal transduction mechanisms]
- PSPTO_1334: MCP four helix bundle domain-containing protein [Cell motility]
- PSPTO_5635: hypothetical protein
- PSPTO_1493: methyl-accepting chemotaxis protein [Cell motility]
- PSPTO_1494: chemotaxis protein CheW [Cell motility]
- PSPTO_1514: hypothetical protein
- csrA (PSPTO_1844): carbon storage regulator CsrA [Translation, ribosomal structure and biogenesis]
- PSPTO_1911: response regulator [Signal transduction mechanisms]
- PSPTO_1912: HAMP domain-containing histidine kinase [Signal transduction mechanisms]
- flgM (PSPTO_1925): flagellar biosynthesis anti-sigma factor FlgM [Cell motility]
- PSPTO_1927: chemotaxis protein CheV [Signal transduction mechanisms]
- cheR-2 (PSPTO_1928): protein-glutamate O-methyltransferase CheR [Cell motility]
- flgK (PSPTO_1944): flagellar hook-associated protein FlgK [Cell motility]
- flgL (PSPTO_1945): flagellar hook-associated protein 3 [Cell motility]
- PSPTO_1946: glycosyltransferase [Cell wall/membrane/envelope biogenesis]
- fliC (PSPTO_1949): flagellin [Cell motility]
- PSPTO_1950: flagellar protein FlaG [Cell motility]
- fliD (PSPTO_1951): flagellar filament capping protein FliD [Cell motility]
- fliS (PSPTO_1952): flagellar export chaperone FliS [Cell motility]
- PSPTO_1953: flagellar protein FliT [Function unknown]
- cheA-2 (PSPTO_1982): chemotaxis protein CheA [Signal transduction mechanisms]
- cheB-2 (PSPTO_1983): chemotaxis response regulator protein-glutamate methylesterase [Cell motility]
- PSPTO_1987: CheW domain-containing protein [Cell motility]
- cheW-2 (PSPTO_1988): chemotaxis protein CheW [Cell motility]
- PSPTO_1989: DUF2802 domain-containing protein [Function unknown]
- PSPTO_1992: hypothetical protein
- aer-2 (PSPTO_2014): methyl-accepting chemotaxis protein [Signal transduction mechanisms]
- PSPTO_2041: N-acetyltransferase
- PSPTO_2253: hypothetical protein
- PSPTO_2441: PAS domain S-box protein [Signal transduction mechanisms]
- PSPTO_2442: chemotaxis protein CheW [Cell motility]
- PSPTO_2448: methyl-accepting chemotaxis protein [Signal transduction mechanisms]
- PSPTO_2472: methyl-accepting chemotaxis protein [Cell motility]
- PSPTO_2473: substrate-binding domain-containing protein [Carbohydrate transport and metabolism]
- PSPTO_2480: methyl-accepting chemotaxis protein [Signal transduction mechanisms]
- PSPTO_2501: hypothetical protein
- PSPTO_2511: methyl-accepting chemotaxis protein [Cell motility]
- PSPTO_2526: methyl-accepting chemotaxis protein [Cell motility]
- PSPTO_2616: methyl-accepting chemotaxis protein [Cell motility]
- PSPTO_2731: ABC transporter substrate-binding protein [Carbohydrate transport and metabolism]
- PSPTO_2883: methyl-accepting chemotaxis protein [Signal transduction mechanisms]
- PSPTO_2907: EAL domain-containing protein [Signal transduction mechanisms]
- PSPTO_2996: sugar ABC transporter substrate-binding protein [Carbohydrate transport and metabolism]
- PSPTO_2997: methyl-accepting chemotaxis protein [Signal transduction mechanisms]
- PSPTO_3123: hypothetical protein
- PSPTO_3157: DUF4880 domain-containing protein [Function unknown]
- PSPTO_3237: methyl-accepting chemotaxis protein [Cell motility]
- hopAH2-1 (PSPTO_3292): cellulase family glycosylhydrolase [Carbohydrate transport and metabolism]
- PSPTO_3379: methyl-accepting chemotaxis protein [Cell motility]
- PSPTO_3417: hypothetical protein
- PSPTO_3419: TraR/DksA family transcriptional regulator [Signal transduction mechanisms]
- PSPTO_3422: hypothetical protein
- PSPTO_3524: chemotaxis protein CheV [Signal transduction mechanisms]
- PSPTO_3529: undecaprenyl-phosphate glucose phosphotransferase [Carbohydrate transport and metabolism]
- PSPTO_3530: mannose-1-phosphate guanylyltransferase/mannose-6-phosphate isomerase [Cell wall/membrane/envelope biogenesis]
- PSPTO_3531: polysaccharide export protein [Cell wall/membrane/envelope biogenesis]
- PSPTO_3532: LPS biosynthesis protein [Cell cycle control, cell division, chromosome partitioning]
- PSPTO_3577: methyl-accepting chemotaxis protein [Cell motility]
- katB (PSPTO_3582): catalase [Inorganic ion transport and metabolism]
- PSPTO_3583: ankyrin repeat domain-containing protein [Function unknown]
- efeO (PSPTO_3597): iron uptake system protein EfeO [Inorganic ion transport and metabolism]
- PSPTO_3680: methyl-accepting chemotaxis protein [Signal transduction mechanisms]
- PSPTO_3696: PAS domain-containing protein [Signal transduction mechanisms]
- PSPTO_3699: methyl-accepting chemotaxis protein [Signal transduction mechanisms]
- PSPTO_4156: OmpA family protein [Cell motility]
- PSPTO_4208: EAL domain-containing protein [Signal transduction mechanisms]
- PSPTO_4209: methylamine utilization protein [Energy production and conversion]
- PSPTO_4324: hypothetical protein
- PSPTO_4325: hypothetical protein
- PSPTO_4336: hypothetical protein
- PSPTO_4531: PAS domain-containing protein [Cell motility]
- PSPTO_4541: methyl-accepting chemotaxis protein [Signal transduction mechanisms]
- PSPTO_4543: EAL domain-containing protein [Signal transduction mechanisms]
- PSPTO_4624: methyl-accepting chemotaxis protein [Cell motility]
- PSPTO_4837: PleD family two-component system response regulator [Signal transduction mechanisms]
- motB (PSPTO_4952): flagellar motor protein MotB [Cell motility]
- motA (PSPTO_4953): flagellar motor stator protein MotA [Cell motility]
- PSPTO_5159: methyl-accepting chemotaxis protein [Cell motility]
- PSPTO_5340: OFA family MFS transporter [Inorganic ion transport and metabolism]
- PSPTO_5352: PAS domain-containing protein [Cell motility]
- PSPTO_5363: J domain-containing protein [Post-translational modification, protein turnover,and chaperones]
- PSPTO_5385: hypothetical protein
- PSPTO_5482: response regulator [Signal transduction mechanisms]
- PSPTO_5553: methyl-accepting chemotaxis protein [Cell motility]
- PSPTO_5554: methyl-accepting chemotaxis protein [Cell motility]
- PSPTOB0055: hypothetical protein
- PSPTO_RS29700: hypothetical protein

iModulon: Chemotaxis iModulon
Function: crp, csrA, flgM, chemotaxis proteins, membrane components, fliC, methyl accepting chemotaxis proteins, glycosyltransferase, several genes involved in signal transduction, flagellar genes: hook-associated proteins, filament capping protein, motor protein, motor stator protein
Category: Motility
